Disease: spermatogenic failure 98
Species: Rattus norvegicus
Database: Alliance of Genome Resources disease annotations
Description: A spermatogenic failure characterized by male infertility due to multiple morphologic abnormalities of the flagella or nonobstructive azoospermia that has material basis in homozygous or compound heterozygous mutation in the CFAP54 gene on chromosome 12q23.
Identifier: DOID:0070727
Synonyms: SPGF98
Parent terms: is a autosomal recessive disease; is a spermatogenic failure
Evidence codes: IEA electronic annotation

Associated genes (1):
- Cfap54 (cilia and flagella associated protein 54): implicated via orthology, IEA based on CFAP54 (Hsa)
